# glucagon family peptide binding

Organism: Mus musculus
Source: Gene Ontology annotations
Aspect: molecular function
Evidence codes: IEA electronic annotation; ISO sequence orthology

Binding to a member of the glucagon family peptide hormone (e.g. glucagon, glucagon-like peptides, oxyntomodulin, glicentin, ADCYAP1, GHRH, secretin, VIP, GIP).

Genes annotated directly (1):
- Gipr (gastric inhibitory polypeptide receptor): enables, IEA; ISO

Identifier: GO:0120022
Parent terms: is a peptide hormone binding
